Organism: Schizosaccharomyces pombe
Source: Gene Ontology annotations
Aspect: cellular component
Evidence codes: IBA biological aspect of ancestor; IEA electronic annotation

Genes annotated directly (2):
- ssm4 (dynactin microtubule-binding subunit, p150-Glued Ssm4): is active in, IBA | located in, IEA
- ase1 (antiparallel microtubule cross-linking factor Ase1): is active in, IBA | located in, IEA

Genes annotated directly: located in, IEA (33):
spc34, bis1, bir1, klp2, sof1, nsk1, klf1, SPOM_SPBC19G7.04, bms1, alp7, dis1, mdb1, dad4, dnt1, klp6, dad3, toe2, rev1, dbl7, ark1, spc19, peg1, klp5, SPOM_SPBC31F10.17C, dam1,
dad1, dad5, shk1, duo1, ask1, prp3, dad2, pic1

Genes annotated directly: is active in, IBA (4):
- atb2 (tubulin alpha 2)
- gtb1 (gamma-tubulin)
- mzt1
- nda2 (tubulin alpha 1)

Further genes annotated to more specific terms (86):
- pxd1 (protein Pdx1)
- sec2 (guanyl-nucleotide exchange factor Sec2)
- snt2 (Lid2 complex PHD finger subunit Snt2)
- cut2 (securin cut2)
- rpn8 (proteasome regulatory subunit Rpn8)
- sgo2 (shugoshin Sgo2)
- imp1 (importin alpha family nuclear import signal receptor adaptor Imp1)
- pkl1 (kinesin-14 family minus-end directed microtubule motor Pkl1)
- alp6 (gamma tubulin complex GCP3 subunit Alp6)
- rec8 (meiotic cohesin complex kleisin subunit Rec8)
- pab1 (serine/threonine protein phosphatase PP2A regulatory subunit B-55 Pab1)
- utp15 (U3 snoRNP protein Utp15)
- sqs2 (G-patch type RNA-binding protein)
- par1 (serine/threonine protein phosphatase PP2A regulatory subunit B-56 Par1)
- syb1 (synaptobrevin family receptor)
- cdc48 (AAA family ATPase CDC48)
- apm4 (AP-2 adaptor complex subunit Apm4)
- sid4 (SIN component scaffold protein Sid4)
- cut1 (separase)
- pim1 (RCC1 family Ran GEF)
- spo7 (ArfGEF Spo7)
- rrn11 (RNA polymerase I transcription factor subunit Rrn11)
- spt2 (histone H3-H4 chaperone Spt2)
- cph2 (Clr6 histone deacetylase-associated PHD protein-2 Cph2)
- cdh1 (SSU rRNA dimethylase)
- sec8 (exocyst complex subunit Exo4)
- sec6 (exocyst complex subunit Exo3)
- utp4 (U3 snoRNP protein Utp4)
- mde4 (microtubule-site clamp monopolin complex subunit Mde4)
- apm3 (AP-3 adaptor complex subunit Apm3)
- csi1 (protein Csi1)
- cdc13 (G2/M B-type cyclin Cdc13)
- dhc1 (dynein heavy chain, minus-end directed microtubule motor Dhc1)
- slp1 (ubiquitin ligase Slp1)
- cdc2 (cyclin-dependent protein kinase Cdk1/Cdc2)
- exo1 (exonuclease I Exo1)
- rhp41 (DNA repair protein Rhp41)
- nog1 (GTP-binding protein Nog1)
- mcp1 (protein mcp1)
- nog2 (ribosome export GTPase)
- sgo1 (shugoshin Sgo1)
- nda3 (beta-1 tubulin)
- cmr2 (AMP binding enzyme)
- utp11 (U3 snoRNP-associated protein Utp11)
- dlc1 (dynein light chain Dlc1)
- pcr1 (DNA-binding transcription factor Pcr1)
- tgs1 (RNA methyltransferase Tgs1)
- alp1 (tubulin-specific chaperone cofactor D Alp1)
- iws1 (transcription elongation factor complex subunit Iws1)
- alp14 (microtubule polymerase alp14)
- alp4 (gamma tubulin complex GCP2 subunit Alp4)
- scd1 (RhoGEF Scd1)
- cut7 (kinesin-5 family plus-end directed microtubule motor, bimC subfamily Cut7)
- rad4 (BRCT domain protein Rad4)
- cwf28 (splicing factor Cwf28)
- las1 (rixosome complex/ Las1 complex endonuclease Las1)
- sfi1 (protein Sfi1)
- mad1
- php4 (CCAAT-binding factor complex repressor Php4)
- rsv1 (DNA-binding transcription repressor Rsv1)
- ppc89 (protein Ppc89)
- tip1 (CLIP170 family protein Tip1)
- utp21 (U3 snoRNP-associated protein Utp21)
- kap104 (karyopherin/importin beta family nuclear import signal receptor Kap104)
- snf22 (SWI/SNF ATP-dependent chromatin remodeler Snf22)
- wdr8 (WD repeat-containing protein)
- alp16 (gamma tubulin complex GCP6 subunit Alp16)
- mal3 (microtubule-binding protein Mal3)
- SPOM_SPBC1604.16C (G-patch type RNA-binding protein)
- fib1 (fibrillarin)
- fin1 (NIMA-like serine/threonine protein kinase Fin1)
- nbl1 (borealin N terminal domain-containing protein)
- mad2
- clp1 (Cdc14 family protein phosphatase Clp1)
- sad1 (protein Sad1)
- csm1 (microtubule-site clamp monopolin complex subunit Csm1/Pcs1)
- rad54 (DNA repair protein)
- plo1 (Polo kinase Plo1)
- pex8 (protein Pex8)
- mmb1 (mitochondrial microtubule binder Mmb1)
- rad24 (14-3-3 protein Rad24)
- kap95 (karyopherin/importin beta family nuclear import signal receptor Kap95)
- ypt3 (Rab11 family GTPase Ypt3)
- klp9 (kinesin-6 family microtubule motor protein Klp9)
- msd1 (microtubule-anchoring factor Msd1)
- irs4 (ENTH/VHS domain protein)

GO term: spindle
The array of microtubules and associated molecules that forms between opposite poles of a eukaryotic cell during mitosis or meiosis and serves to move the duplicated chromosomes apart.
Identifier: GO:0005819
Parent terms: is a intracellular membraneless organelle; part of microtubule cytoskeleton
Child terms with annotated genes: spindle pole (26); aster (11); spindle microtubule (25); spindle midzone (25); mitotic spindle (94); meiotic spindle (23)
